# microcephaly 28, primary, autosomal recessive

Organism: Homo sapiens
Source: GenCC gene-disease validity submissions

Genes (1):
- RRP7A (ribosomal RNA processing 7 homolog A): limited (autosomal recessive, Labcorp Genetics (formerly Invitae)) PMID:33199730; moderate (autosomal recessive, PanelApp Australia) PMID:33199730

Identifier: MONDO:0030339
